Disease
Homo sapiens, Harmonizome dataset Reactome Pathways 2024

A disease is a disposition that describes states of disease associated with a particular sample and/or organism. (Experimental Factor Ontology, EFO_0000408)

Link: https://reactome.org/PathwayBrowser/#/R-HSA-1643685
Set type: pathway
Association: protein-pathway associations from curated pathways
Measurement: association by literature curation

Genes (1808):
NEURL1, H2AB1, RPS28, IFNB1, SYVN1, UBE2L6, NOTCH2, SRPK2, SEC13, APP, ELMO2, HDAC8, H2BC12L, ERCC3, IFNA5, CYP4F22, GGT1, HSPA8, AGO3, CDKN2A, CYFIP2, DVL1, SLC7A7, SH3GL3, KPNA1,
PLCG2, GALK1, CD36, MAP2K3, CCND1, STAM2, THSD1, SV2C, KRAS, IGL, DYNC1LI1, TUBB6, SIGMAR1, ISG15, NOXA1, NCOR2, FZD6, ADCY7, TBL1XR1, TPST2, PPIG, DUSP6, RPS6, ANAPC2, GBE1,
AP1G1, ITGA4, ADAMTS16, PSMB2, GFPT1, RAB7A, SLC34A2, ANO8, ABCB6, NRG4, FGF17, ETV6, CPSF6, AHCYL1, CTNND1, RPIA, RPL36AL, BDNF, MEFV, PPP1CB, VPS37C, RPN2, MLKL, NR3C1, FGF6,
SLC5A1, MED20, YWHAE, CD163, CD209, DYNC1H1, CBX1, H2AJ, ABCA12, UBE2I, OPN1LW, FXYD7, APOA1, RPSA, HDAC10, TLR9, SLC6A19, GTF2F2, NDC1, GZMB, PRKACA, FGFR4, RPL27A, ALG11, YWHAG,
CDK8, JUNB, HGF, HDAC6, KAT5, EEF1G, GNE, TOMM70, FGF8, DYNLL2, ADORA2B, PSEN2, ZC3HC1, FGF16, PSMD6, NF1, TOPBP1, NFKBIA, ADCY2, HEPH, LMBRD1, IRF4, GCLC, ARPC5, GTF2E2,
CD86, PYCARD, TAF5, TAB1, SFTPB, STAT3, DDOST, TYK2, ANTXR1, GGCX, IFNAR2, RANBP2, AKT3, SLC25A5, CNKSR2, ANAPC11, MAP2K4, NUP85, MASP2, P2RX7, HNRNPK, HMGB1, DOCK2, SLC11A2, MDM2,
CALM1, HDAC11, HES1, MUC17, PTK2, NUP133, MGAT4B, H2BC13, OPN1SW, SEMA5B, XRCC4, MAN2A1, SLC29A3, PRKACG, DKK2, EIF2AK2, GNG10, H2BC21, ST3GAL2, FGF4, CAMK2D, SLC39A4, DOCK1, UGT1A4, GNGT2,
SEC31A, ST6GALNAC3, COL1A1, PEBP1, ACTB, OGN, ADAMTS14, VPS33B, MED21, RAP1B, ZMYM2, MMACHC, SLC3A1, EZH2, RPS25, HLA-B, CYP11B1, KPNA5, AP2B1, RPL37A, CNKSR1, ST3GAL1, SNAP25, IL6, KPNA4,
CARS1, RPS16, HEYL, CLCN6, PLK2, HEXB, TAF9B, C1GALT1, DCXR, ADAM10, HPRT1, MPRIP, LIG1, RPS23, DPM3, H2AC1, MVB12A, H2BC1, PSMD3, RCAN3, FCGR1A, HMOX1, GP5, ANO4, FNTB,
NOD2, CYSLTR1, NEU1, GNB2, SLC5A2, SNF8, BTK, CCNT1, SHC1, KIT, IDUA, ANAPC1, LOC124904439, ALK, TUBAL3, HAVCR1, TAF7, CD9, KERA, CRB3, PSMD1, CYP27B1, MUC6, SI, TAF9,
APH1B, RAE1, IPO5, IMPDH1, HLA-A, RPL13A, IRS2, SSRP1, APRT, UNC93B1, MGAT4A, NOTCH3, CD3G, PDGFRB, WASL, RHNO1, SH3GL1, C3AR1, RPL41, PARP16, OCA2, TRAF3, SLC2A9, TLR5, HDAC2,
CHMP3, NAPEPLD, GTF2H4, MVB12B, TLR3, QKI, LRAT, RPL24, SIKE1, TUBB1, SKP1, BTRC, SLC26A4, SUPT5H, B4GALT1, NUP54, STRN, IL1R1, G6PC3, TICAM1, SFTPC, TRMT1, EREG, ADAMTS7, MYD88,
RPL39, DYNLL1, CREB1, MOGS, ENTPD1, KSR1, RCOR1, IFNA4, CSF2RA, PDGFB, EDEM2, F8, FGF10, PSMD8, CASP8, FKBP4, DYNC1I2, NELFA, RAD51D, MAGT1, ST3GAL4, XPO1, RAD51B, GPC4, THSD7B,
PAK2, RPS19, NTF3, KCNJ11, CHD3, MNAT1, PTPN12, HES5, MAP2K6, AVP, CDC16, VWF, SIN3A, ARPC3, CAMK2A, MTOR, HDAC4, TAF13, LRP5, HFE, EGFR, CSNK2A1, KIF5B, CD79A, HMG20B,
MSH3, MGAT2, NUP58, GSDME, ROCK2, AP2A2, FASLG, CHST3, RPL19, SLC26A3, GPS2, TKFC, CSNK2B, FZD4, RPS21, IGLL5, SPON1, NUP205, DNMT1, TPST1, VPS37A, HLA-C, CYP11B2, ARAF, RAD50,
TBXAS1, TRAF6, PALB2, RAD17, VPS45, RAN, ANO5, FCGR3A, RAD1, KPNA2, ANO3, GNB1, PRDX1, ELOB, POMC, DHDDS, PAPSS1, CD247, H2BC5, MYO10, JUN, GTF2H2, ATP1A1, RBBP8, IFNA10,
G3BP2, STX1B, E2F1, ADAMTSL3, ALG8, PBRM1, MED17, CYSLTR2, TUBA3E, MUC21, H2BC3, NUP42, PSMC3, AKT1S1, NT5E, PPP2R5D, RFC4, MLH1, IRF7, RPL17, SLC67A1, HUS1, CYP26B1, GTF2A1, NLRP3,
BIN2, TRIM4, WDR48, PC, RANBP1, RIPK1, RMI2, SLC27A4, RPS12, BRMS1, TLR2, HDAC3, GCKR, RPL7A, NUP93, IFNA2, NTHL1, SLC25A4, FNTA, MMUT, RPS4Y2, YWHAH, TMPRSS2, LY96, HDAC7,
TLR10, GALE, PMS2, GNGT1, RAD51, PSMA7, RPN1, MAP2K2, IMPDH2, RPS9, PARP9, RB1, HSPG2, MED8, ABCD1, CTSL, CAPN1, ANAPC16, EPGN, H3C8, NTRK3, SLC6A20, RNF5, POMT2, ERBB3,
RPS4Y1, H4C1, AGO1, EGF, ANO10, PTPN6, TUBB, MOV10, ADCY3, RPL9, PORCN, PDCD6IP, RPL4, GP9, FZD8, MET, RPS15, KAT2A, TLR6, B4GAT1, CCNB1, SLC4A1, SPCS3, SAP30L, TPR,
FGFR1OP2, ADAMTSL1, NOX1, ECHS1, RPL22, SOS1, BGN, IRAK2, F9, CLTC, SLC35C1, CASP9, CDK4, MMAB, PAH, WASF3, GNG3, CDK5R1, PCSK1, RNF213, VPS36, MSH6, CCND3, NELFCD, H2BC15,
GLB1, CHST6, MIB2, BCAP31, RPLP2, NRP1, PACS1, KPNB1, ACY1, POLR2A, NBN, IFNA21, SEM1, ATP1A2, RPLP0, NUP153, ST6GALNAC2, CCNK, EEF1A1, G6PC1, ESRP1, GEMIN6, PPM1B, MUC1, KEAP1,
VPS4A, SLC37A4, TENT4A, B2M, ANAPC10, SNRPD1, SLC2A10, PSMC5, ABCB11, MMAA, PPP1CA, GALNT3, IFNA16, CUBN, GNAI1, HYAL1, RFC3, CCR5, H2AC21, TAB3, RAB5B, PSMD12, CUX1, MAP2K7, DVL3,
RPL36A, NOD1, JAK3, IFNA7, PRIM1, CHMP7, IHH, ADCY9, MTA1, H2AC4, NPM1, ISCU, FKBP1A, ERLIN2, MYO1C, RPL37, DUSP8, RPL38, RPL15, IL22, MED18, NUP35, CYP1B1, TAF15, CBLL1,
EED, TBL1X, CYP11A1, SLC2A1, ST6GAL1, CDK5, CAMK2G, S100A8, CCNH, RPS10, GNG5, TXN2, SFTPA2, ADAMTS19, MAML2, MAML3, GSDMD, EXT1, PARP1, POLR2H, CTNNB1, CYFIP1, KREMEN1, FOXO3, RAC1,
CHMP2B, WASF2, MED16, IRAK1, PSMB4, MCCC2, IL17A, EPS15, FXYD1, DBP, NHERF4, ROCK1, JAG2, BRD4, RPL6, RPL13, SLC2A2, ABCA3, KLB, BARD1, SP1, SLC6A2, FCGR2A, BRK1, RAD51AP1,
TXN, TAF1L, SMAD2, PPP2CB, MCL1, GNG11, KDR, RPA1, RFT1, NUP43, FOXO6, PHF21A, MTR, ATP1A4, PSMA2, DERL2, SLC6A18, OMD, G3BP1, PALS1, PIK3CB, ZDHHC8, NAGLU, SLC34A1, ERBB2,
TAF10, COMT, ELMO1, CRBN, KIAA1549, MED7, ATG14, SEL1L, GNL3, DKK1, DYNC1LI2, CHMP4B, CFTR, MCCC1, DERL3, LFNG, MAP1B, NUP107, AVPR1A, CUL5, NUP188, MUC4, CAMK2B, DCTN1, CASP1,
ATM, ST6GALNAC4, CDC37, STRA6, CFP, MAML1, RPL18, VCL, RPL10A, CYP26C1, BRAF, ITGB1, SLC9A9, TAF3, ANO9, SPTBN1, RBP4, ADCY5, AREG, CD80, THBS2, CSPG4, ELOA, SNRPF, GATAD2B,
RPL22L1, SFPQ, SRD5A3, CHMP1A, SH3KBP1, SFN, MED15, MED12, CD28, EPM2A, SEC24C, GTF2A2, PIK3R1, CORO1A, NLRP12, RPS3, TSG101, FGFR2, ARF1, DYNC1I1, MED14, EEF2, FUT8, NCBP1, AP2M1,
BECN1, MED24, NRAS, DVL2, DERL1, RPL26L1, CYP19A1, LMO7, RPL14, SYT2, CD320, GNG8, GNS, SV2A, SGSH, NTRK2, ARID4A, POLR2K, PPIH, RMI1, RPL26, NCSTN, STAT5A, DUSP16, PSMC2,
ZDHHC5, RAB5A, ATRX, PKLR, ACAT1, DAD1, RPL18A, NUP155, PRKAR1A, RPS27, GYG1, CDKN1B, APH1A, MSH2, CUL3, ARIH1, FYN, PAPSS2, BTC, SLC24A4, PSMA6, S1PR1, H2AC14, GPC1, EML4,
IL10RA, TLR1, AMN, PRDX2, ANO7, SLC6A14, TGFBR2, UBE2V1, GGT5, ALDOB, MIB1, SKP2, CDK9, PSMB5, RUNX1, THSD4, RPL34, BCL11A, ALG12, MED1, SRPK1, ERLIN1, VPS4B, NUP62, POLR2J,
PARP8, TNKS2, LUM, TUBA4A, DPEP1, AVPR1B, BRCA2, POM121C, NCAN, BCL2L1, KLC1, CLEC4M, HIP1, PGM1, BCKDHB, POMGNT1, SNRPE, XRCC6, EIF2AK3, EP300, ATP6V1H, ALG3, GNB5, MED22, SFTPD,
RFC2, ADA, STX1A, GCK, H2AC11, FGF3, ATP1B3, RNF43, SLC1A1, PSMD2, MED23, PTPN11, TGFBR1, CDK2, CD79B, BIRC6, ANTXR2, MBD3, NUP214, RNGTT, HIBCH, CHD4, SPRED1, CAST, SLC35D1,
CAPN2, POLR2F, IRS1, MUC12, SEC24A, RRBP1, SLC22A5, PARP10, SEC24D, NOS2, CXCR4, PCSK2, SLC17A8, IL10, TCEA1, GUSB, ARRB2, DPM2, DAXX, PSMD14, GJA1, ABCC6, RIPK3, ITGB3, SLC36A2,
ITPR1, TUBB4B, OPN1MW, GEMIN4, FXYD4, ACTR3, PRKX, WDCP, FGFR1, SLC24A1, TXNRD1, ABCA1, DDX20, CYP17A1, TAF11, MUC2, WIPF3, ALG14, RLBP1, NFKB1, CNBP, TAF4, TJP1, UBE2C, LMNB1,
BST2, NFE2L2, MECP2, SLC35A3, STAT5B, CD46, SLC5A5, TTR, MARK3, VAMP1, POLR2G, NRG2, ZNF384, PPP2R1A, SLCO2A1, GYG2, TALDO1, CHMP2A, IL17RA, ADAMTS9, SLC24A5, PRIM2, AMER1, MAPK9, F10,
PRKCSH, NUP98, TPM3, AP1S2, HLA-G, SPON2, IL17RC, SLC5A7, ARPC4, GOLGA2, ANAPC4, ANAPC15, CD4, AKT2, MYC, TUBB4A, ABCC2, MAN1B1, GAB2, FBXW7, VPS33A, SLC20A2, MAPK3, EXO1, ICOS,
RPL29, FAU, FOXO4, DAG1, IFIH1, MSN, SDC4, RPL30, GOLGA7, B3GAT3, LCK, CEBPB, FGG, HLCS, TFDP2, NCBP2, KLKB1, CYP27A1, WIPF1, NTF4, KDM1A, MED25, APOBEC3G, RPA3, GALNT12,
MYO5A, CSK, CHST14, PIK3AP1, CAV1, TUFM, UGT1A1, HEXA, NUP37, RIGI, PSMB1, FXR1, ZDHHC2, ABCC8, H2BC11, PRR5, SQSTM1, ABCC9, PRELP, TLR8, NRG3, CD14, CREBBP, RFC5, BSG,
CHSY1, RIPK2, RPS17, SLC40A1, VPS37B, ADAMTS5, ADCY8, TGFA, GNG12, VPS11, GANAB, IFNA17, CYP24A1, ATR, ADAMTS10, ZAP70, TARBP1, THSD7A, LYN, GTF2H3, PPM1K, AGO2, ARPC1A, GRB2, CBLIF,
PPP2R5B, RPL32, FEN1, SYT1, MED10, TBK1, PATJ, IGH, GP1BA, ITGA2B, NOXO1, TSC2, SLCO1B3, SHH, MYH2, FXYD6, FGFR3, RNF135, RBX1, MAVS, GYS2, MED28, RPS27A, PPP2R1B, BCR,
STING1, CSNK1A1, MED9, CLIP1, PTGES3, GNAS, IKBKG, H2AC6, MED13, ANO1, MTA2, NR4A1, MUC15, RPL10, PML, TUBB3, ZFYVE9, MUC3B, RPS20, TIRAP, MED26, IDH1, CDC25C, IGF1R, CTBP1,
FGF23, BLNK, MAPKAP1, AGO4, AGTRAP, OS9, ABL1, RPS7, MAP3K7, LTF, KPNA3, TWIST1, MED13L, CAPNS1, C1GALT1C1, ADAMTS20, TUBB2B, UBE2N, XK, MYH9, RCC1, CNTRL, ABCB4, OGG1, PDCD1,
GTF2F1, RNMT, AHCY, LMNA, UBAP1, FADD, H2AX, IFNA6, FLT3, PRKAR2B, ARPC1B, NMT1, POLA2, OPLAH, ITPR3, CDC23, POM121, SPCS1, ARID4B, PPP1R3C, SUMO1, GRSF1, MAP2K1, CDH1, SMAD3,
IRAK4, MRAS, TAF4B, RBBP4, MRE11, DNAJC3, ABCG8, MAT1A, ADAMTS15, SUDS3, HLA-F, F12, AGK, GALNS, RPS26, SEC11C, THBS1, SOD2, TP53, DNA2, JAG1, TLR4, XRCC2, CSNK2A2, CEP43,
ERBB4, MUC13, IL1A, SLCO1B1, FN1, FGF22, MUC5B, TUBA1A, KANK1, ATIC, SEMA5A, RPL27, AGRN, ELK1, AAAS, UBE2E1, SLC12A3, MUC19, PDGFA, ADCY4, ZDHHC11, STAT2, PLCG1, DDX5, NEURL1B,
BLOC1S6, PSMA5, H2BC9, UBE2D1, MUC20, SPRED2, MAPK8, LARGE1, AP1M1, ANO6, NCK1, SLC17A5, GATAD2A, ATP1B2, USH2A, VPS25, ZCRB1, HDAC5, HDAC9, TNRC6C, STT3A, RBP1, DUSP10, SUPT16H, B4GALT7,
RAF1, TRAT1, IFNA14, ALG9, RHAG, CDC26, CHMP5, CD8B, BTD, ADAMTS18, ADAMTS17, ESR1, NUP210, SLC34A3, CTDP1, IKBKE, WNT5A, RPL36, GEMIN8, FGF20, MPI, GAA, TFG, PRKAR2A, GPC3,
PIK3R2, SLC35A2, CTBP2, RDH5, FDX2, H2BC26, POLA1, GUCY2C, PSMC4, GCC2, IL1B, PDPK1, NUP50, MGAT5, SEC11A, H2BC12, DHH, MED29, FGF2, CAPNS2, NHLRC1, SERPINE1, GTF2B, IFNAR1, MUCL1,
FGF19, NCKAP1L, ZDHHC9, CLTA, ESR2, RPL12, APC, RAC2, AP1S3, RPS29, VTA1, STAM, RPL3L, BAD, TUBB8, RPL11, KITLG, TPMT, KL, NFKB2, ADAM17, SLC6A3, PARP14, APBB1IP, BAIAP2,
HGSNAT, MED6, VPS16, ADAMTS6, SUPT4H1, FZD5, GNG2, PSMA1, WNT3A, PRMT1, CYP2R1, MTRR, H2BC4, RAD9B, VAMP2, VPS37D, TAF6, DCN, SLC4A4, ADAMTS1, BRIP1, SLC9A6, ALG6, CDC27, TAF2,
POMT1, TRIM28, SAP30, GSK3A, GEMIN7, AP2S1, PIK3CA, ST3GAL3, MRC1, LOC102723407, PSEN1, KPNA7, RBBP7, H3C15, MMADHC, PRKAR1B, LARP1, SAP18, GNAT3, NCOR1, RPL35, BCL2L11, TRIM25, PSIP1, PPP1CC,
KREMEN2, C3, BCKDK, PSENEN, CDKN1C, ANAPC7, POLR2C, MED19, TRAK1, HSPA1A, SMN1, F2, SLC6A5, CEBPD, POLR2L, FMO3, CCND2, MBL2, PIK3CD, WAS, RPS15A, F11, ENTPD5, CRK, ADAMTS12,
ADAMTSL2, SEC24B, DUSP9, FXYD3, CDC25A, SLC16A1, TRADD, CTSG, VPS41, MAPK1, DLD, TUSC3, PIM1, SLC12A6, BRAP, CYP2U1, GNB3, SEH1L, GEMIN5, FGA, CALR, GTF2H5, NPIPB3, ADCY1, HCK,
BCL2A1, GOLGA4, GTF2E1, TRIM27, AP1M2, PRKACB, TLR7, STAT1, NELFB, CAMK4, SLC1A3, VPS28, CSF2RB, PGK1, DLL1, CDKN1A, MED27, CPSF4, P2RX4, ZBP1, SNRPD3, HK1, PARP4, ADAMTSL5, ARPC2,
LRP6, BCKDHA, MC2R, GSK3B, IL6R, NEIL3, NMI, SAR1B, RAB5C, IFNGR1, CANX, GNAI3, NMT2, RANGAP1, DNMT3B, DKK4, SUZ12, PSMA3, ENO1, MED30, RPS27L, SHOC2, HEY2, PSMB6, ANAPC5,
HERC5, ACTG1, HLA-E, ZDHHC20, TRIP11, CHMP4C, GNG13, FDX1, FGB, PSMB3, H2BC14, KSR2, MAP1LC3B, IVD, SLC3A2, HEY1, GALNT1, RAP1A, TAF1, FIP1L1, PPIB, FURIN, ERLEC1, RPL7, NOTCH4,
DNMT3A, DUT, DUSP7, FGF5, WRN, NRG1, CHMP6, RPS5, TAF7L, TFDP1, CCNC, AUH, IL17F, TXNIP, PSMB7, MTA3, WIPF2, IFNA1, CHUK, ITPR2, GP1BB, SLC22A12, FMOD, SMAD4, PCBP2,
PTEN, RAD51C, SLC12A1, B3GLCT, ACAN, NUCLEOLIN, GALT, RPL21, UBA52, ERBIN, CP, YWHAB, HSP90AA1, ZC3HAV1, SH3GL2, GCLM, PARP6, YWHAZ, S100A9, FZD7, HMGA1, RPLP1, HGS, ABI1, CBL,
PSMD11, AP1B1, IDS, IRF3, FOXO1, NEIL1, MYO9B, SDC1, SFTPA1, VCP, MUTYH, AKAP9, TBP, PPP2R5A, ABI2, SERPING1, H2AZ2, RBPJ, BCAN, MAMLD1, RPA2, ELOC, RPL3, VEGFA, EXT2,
SNRPD2, AXIN1, NUP160, RPS11, SND1, FGF1, ADAMTS3, TUBA1C, ELL, HRAS, MAP3K11, UVRAG, FDXR, MED4, RPL10L, RPL39L, CTSA, HHAT, PSMD7, PHB1, UBB, PDGFRA, RPL35A, ADAMTS13, GPC2,
SNW1, PCCB, IQGAP1, AP1S1, MGAT1, ADAMTS4, ZDHHC3, SEC23A, PPIA, PSMC1, RPL28, FXYD2, POLR2E, TUBA3C, FRS3, VAV1, SDC2, XRCC5, CYBA, PIK3R4, IKBKB, PPP2R5C, MUC5AC, JAK1, MUC3A,
PMM2, PSTPIP1, GOLGB1, VHL, TLN1, PABPN1, CCNE2, ALG13, PPFIBP1, MAPK14, FGF18, NELFE, VCAN, RPS6KB2, SBSPON, RPL8, SNRPG, GNAI2, PPP2CA, FRS2, H2AC25, ADCY6, GNAZ, LRRFIP1, E2F3,
POLR2D, SNRPB, GPC5, BLM, RAD9A, AGGF1, CYP21A2, CDK6, TRIM24, CYP7B1, SLC26A2, CX3CR1, NUP88, RPS3A, SPRED3, GNG4, REST, GSS, CSPG5, SV2B, NUS1, LIG4, AVPR2, FZR1, BAG4,
ACACA, SLC35A1, VAV2, H2BC17, GPC6, NCKAP1, SLC7A9, E2F2, NOX4, MLST8, NCKIPSD, MYO18A, HNRNPA1, TUBA1B, UCN3, ALG1, RPS13, COL1A2, TUBA4B, WASF1, ATP1B1, RDH12, ATRIP, UBC, RPL31,
ADRM1, CDC42, RPS24, ANO2, FOXM1, YES1, OAS2, MUC7, CCNT2, RPS2, TGFB1, RELA, TRAF2, CCNE1, AP3B1, FGF7, H3-3A, B3GALT6, RPS18, JAK2, UBE2S, POLR2B, IL18, CDC25B, FGF9,
FAM131B, DBT, SDC3, YWHAQ, PRF1, VPS39, ARSB, PSMA4, RICTOR, ARRB1, CUL1, TCF7L2, KAT2B, ALG2, GNB4, HSP90AB1, RPS8, ADAMTS8, TAB2, TCN2, MASP1, CDK19, RHBDF2, GYS1, DOLK,
KDM7A, HDAC1, DPEP2, DLL4, POLR2I, MED31, ABCD4, DPM1, NOTCH1, H2AC20, GTF2H1, SPCS2, RPL23, DPAGT1, SRC, TOP3A, LCT, PPP2R5E, TAF12, CDK7, VPS18, TPM4, H2AC18, MPDU1, AP2A1,
PIK3C3, NEDD4L, MUC16, MGAT4C, VAV3, MED11, ATG7, PIK3R3, H2AC12, PCCA, MAOA, TNKS, IFNA8, ATP1A3, CHMP4A, BRCA1, ADAMTSL4, RPS14, TUBA8, ABCG5, SYK, CD19, TUBB8B, ELOA2, ADAMTS2,
KHK, FLT3LG, PSMD13, SLC33A1, RNF185, ACTR2, ITCH, SLC25A6, H2BC18, GNG7, GAB1, AKT1, ERCC2, ACE2, FGR, PSMC6, RPS4X, RRM1, SUGT1, ABCA4, HBEGF, H2AC7, BANF1, PNP, RPL23A,
RPL5, S100A1, TUBB2A, GEMIN2, C1QBP, FAM114A2, RHOG, IFNGR2
